Organism: Homo sapiens
Source: Enrichr library Rummagene kinases
Set type: gene sets mined from supplementary tables of open-access papers
Resource: https://rummagene.com/

Genes (10):
FAT4, FRAS1, ELN, NKAIN3, FLT1, NPPB, CARMIL1, MEX3B, LUZP2, ACTA1

Set: PMC9528698-NIHMS1835045-supplement-Supp Table 28 4.xlsx-TTN control-Gene TTN
Study: PMC9528698
